carboxyl- or carbamoyltransferase activity
Xenopus tropicalis, Gene Ontology annotations

Catalysis of the transfer of a carboxyl- or carbamoyl group from one compound (donor) to another (acceptor).

Identifier: GO:0016743
Synonyms: carboxyl- and carbamoyltransferase activity
Parent terms: is a transferase activity, transferring one-carbon groups
Child terms with annotated genes: aspartate carbamoyltransferase activity (1); ornithine carbamoyltransferase activity (1)
Aspect: molecular function
Evidence codes: IEA electronic annotation

Genes annotated directly (2):
- cad (carbamoyl-phosphate synthetase 2, aspartate transcarbamylase, and dihydroorotase): enables, IEA
- otc (ornithine transcarbamylase): enables, IEA
